# U6 snRNA binding

Organism: Sus scrofa
Source: Gene Ontology annotations
Aspect: molecular function
Evidence codes: IBA biological aspect of ancestor; IEA electronic annotation

Binding to a U6 small nuclear RNA (U6 snRNA).

Genes annotated directly (3):
- A0A5G2QJP9: enables, IBA
- LSM4 (LSM4 homolog, U6 small nuclear RNA and mRNA degradation associated): enables, IBA
- PRPF4 (pre-mRNA splicing tri-snRNP complex factor PRPF4): enables, IBA

Genes annotated directly: enables, IEA (5):
LARP7, PRPF8, SART3, Sus scrofa (pig) U4 spliceosomal RNA (ENSSSCG00000044578.1, ENSSSCG00030019557.1, ENSSSCG00045021534.1, ENSSSCG00055015279.1), TUT1

Complexes and other annotated entities (2):
- U4 spliceosomal RNA (ENSSSCG00015038745.1): enables, IEA
- U4 spliceosomal RNA (ENSSSCG00070027821.1): enables, IEA

Further genes annotated to more specific terms (2):
- LSM3 (LSM3 homolog, U6 small nuclear RNA and mRNA degradation associated)
- METTL16 (methyltransferase 16, RNA N6-adenosine)

Identifier: GO:0017070
Parent terms: is a snRNA binding
Child terms with annotated genes: U6 snRNA 3'-end binding (2)
